Organism: Homo sapiens
Source: DisGeNET, all sources
Class: Anatomical Abnormality

Score 0.1 to 0.3 (580):
ADGRG6 VDR BNC2 ABO PAX3 CHL1 SOX6 LBX1-AS1 MIR4300HG A2M ASIC2 ADCY2 ADD3 ADK AGTR1 ANK2 ANK3 APBA1 ARF1 ATP2B2 BACH1 ADGRB3 BCAT2 BCL2 LDLRAD4
CACNA1C CACNA2D1 CAPZB CBFA2T3 CCNG2 CDH2 CDH7 CDH8 CDH13 CDO1 CHN2 CNTFR COL13A1 CRX CRYBB2P1 CTNND2 DAB1 DGKB DCC CYB5R3 DLG2 DNAH6 DNAH8 DOCK1 DOCK2
DPYSL3 DYRK1A EDNRA PHC1 EGFR ELK3 EPB41L1 ESRRG EYA2 FHIT NR5A2 GBE1 GFRA1 GHRHR GLB1 GLRA1 GLRX GNG4 GOT1 GRB14 GRID1 GRIK1 GRIK3 GRM5 GRM7
GUCY1A2 MNX1 PRMT2 IRF2 ITGB6 ITGB8 ITPK1 KCNC2 KLRD1 AFF3 LIG3 LIPC LYN MEIS2 MGST1 MYO1B MYBPC1 MYLK NELL1 NELL2 NFATC2 OPCML PRKN PCDH7 PCDH9
PDE1C PDE4B PDE4D ENPP3 ATP8B1 PLCL1 SERPINF2 PLXNA2 PPP2R2C PPP2R5E PRCP PRKCD PRKCH PRKG2 MAPK6 EIF2AK2 RELN PTGFR PTH2R PTPRD PTPRK PTPRN2 REV3L RFX3 RIT2
ROS1 RPS24 RYR2 RYR3 ACSM3 MSMO1 ATXN2 SFRP4 SGK1 STIM1 SYN2 TBX1 TLE1 TLL2 TLR4 UTRN WARS1 WRN YY1 DPF3 NPRL3 SLC14A2 PUDP SKAP1 NUMB
SLC4A4 EIF4G3 MBTPS1 MYOM1 CRADD TSC22D1 ALDH1A2 NR1I2 AP3D1 RPS6KA4 BTAF1 SLC16A4 LARGE1 MAGI1 NREP PTER CD163 NRXN1 AKAP7 AKAP6 SCAMP1 MACROH2A1 GABBR2 CREB5 GNA14
PDE4DIP TRAM2 SEMA3E ZNF536 PHACTR2 FRMPD4 TOX KIAA0513 TM9SF4 TBC1D5 CTIF LCMT2 ARNT2 SH2B3 ABCC9 TSPAN5 CTDSP2 PLXNC1 LHFPL6 PATJ CD96 GPHN DENND4A RAMP1 DLEU1
ABCA9 NOD1 BATF CELF2 LBX1 CD226 NRG3 KIF1C VAMP5 ALDH1L1 ME3 MTMR11 MAPRE2 KERA CIT ADAMTS6 HPS5 CHP1 KLF12 RHOBTB3 NLGN1 ATF6 DIP2C ACIN1 SORCS3
RIMS1 PLCH1 STK38L PALLD MYO16 PDZD2 TNIK ERP44 KDM4C EXPH5 ZNF423 MCF2L2 LRCH1 PLCL2 TMEM131L ASTN2 KATNIP KAZN DNMBP MTUS2 IQCE LARS2 TMEM131 SMUG1 PDSS1
SSBP2 DNAAF11 SLC24A2 ATXN10 NIPBL PARM1 PARS2 SPATS2L CNTNAP2 RSL1D1 CNNM1 LATS2 OSTF1 PDE7B DISC1 BBS9 TRAV30 CTNNA3 LINC03124 SNX8 ST8SIA5 NOX4 ARHGEF3 HSD17B12 BFAR
POMP SCARA3 RTCB CDK5RAP1 WWOX LRP1B STX18 LINC00160 GSAP SNTG1 DDX56 RBFOX1 ARHGEF38 CNTLN ODR4 MARCHF1 VPS37C ENOX1 TMEM51 PGCKA1 RHOT1 ACOXL FBXW7 CCDC91 DRAM1
AP1AR STAB2 CHD7 MFN1 FRMD4A TENM3 DOK5 CAND1 ERBIN PDGFC KIAA1217 MMP26 JPH1 CA10 CDC42SE2 CTNNBIP1 ANO2 INTS12 ADAMTSL3 TMIGD3 GALNT16 CRACD RNF150 AHRR SRGAP1
NUFIP2 SORCS2 LRRC7 SIPA1L2 PREX1 DPP10 LRRC4C WDFY4 MARK4 PAPPA2 ZFAND3 GALNT11 LHPP KIF9 DNAJC1 TENT4B RAB17 ACTR6 CSMD1 VPS16 DEPTOR NBEAL1 TMEM135 PCDH15 AACS
FTO SPAG16 MRPL24 TANGO6 FAM184A ZMAT4 WDR59 RERGL GSTCD THSD4 PCNX2 DOCK5 FBXL18 SEMA6D FHOD3 WDR26 PHAF1 CCDC68 KCNIP4 OR7E108P GPR63 CLPB DOCK8 ADAMTS12 TLR10
NETO1 SBF2 CHST9 AKR1E2 CALN1 USP26 LRMDA ASCC2 TMEM164 METTL25 MAML2 ZMAT1 HYCC1 FBH1 TMTC4 SCIN PSKH2 SEC16B STARD13 L3MBTL4 GUSBP11 DDX60L SESTD1 COL23A1 ANKRD44
BOC LONRF1 SLC60A2 NDUFAF2 SNX29 TMEM132C TBC1D31 CMTM7 CSMD3 OSBPL10 ALPK2 ACSM1 TSEN15 RPL39L PARD3B DNAJC24 DEPDC4 ABTB3 ANO4 PPIAP24 DNAH14 TSHZ2 BPIFA3 TANGO2 CPSF1P1
TMEM182 ZPLD1 SYNPR CCDC26 SGCZ PXDNL UNC5D TCP10L CHODL LINC00686 ARHGAP42 DNHD1 BEST3 AQP4-AS1 IL23R ZNF385B CMC1 SERPINH1P1 ZDHHC15 SPRED1 DAW1 PRICKLE2 ADGRA3 PKD1L1 ADAMTS19
ALG14 FYB2 RAB12 DLEU7 ZNF438 NSUN6 AK9 NT5DC1 ADGRF5 SYCP2L JAZF1 ELAPOR2 SPDYA ATP6V0D2 STXBP4 IPMK CERS6 NAALADL2 COL24A1 NPNT PAN3 SCML4 ST6GALNAC3 NALCN STK32C
SBF2-AS1 LINC02762 CD163L1 B4GALNT3 GATC LINC00922 PPP1R37 SLC9C2 MIR646HG LINC01091 STPG2 LY86-AS1 TPI1P2 LUZP2 SLCO1B7 ERVMER61-1 LINC00298 CCDC18 KCNT2 ECT2L EYS DGAT2L6 LRRTM3 OR2T33 C1orf141
LRRC52-AS1 LINC01122 ASB18 VLDLR-AS1 TAFA1 LINC00595 CNTFR-AS1 FZD10-AS1 CFAP144 MIR2052HG TSPAN11 AKAIN1 LIPK CRNDE NR2F2-AS1 NBPF13P LINC01192 LINC02026 SORD2P LINC02458 NALF1 HULC KLHL2P1 RELL1 CDKN2B-AS1
FMO10P MIR29B2CHG FMO8P GABPB1-AS1 MSC-AS1 DNMBP-AS1 LINC00882 TSNAX-DISC1 OTX2-AS1 OSBPL9P3 IQCJ-SCHIP1 LUCAT1 RNF32-DT MIR3681HG LINC00840 LINC01798 LINC01605 H3P12 PCAT1 COX10-DT STARD13-AS IFNG-AS1 HELLPAR LINC01570 CHL1-AS2
CHL1-AS1 LINC02201 LINC02240 ANKRD44-IT1 LINC02405 LINC02165 LINC01524 PKN2-AS1 LINC02683 LINC01612 LINC02745 GORAB-AS1 LINC01807 DLG2-AS2 MMADHC-DT LINC02119 LINC02215 LINC02542 LINC00383 SIRPB3P MIR194-2HG LINC02410 LINC02336 LINC02331 LINC01839
TMEM252-DT XACT LINC02306 CRYZL2P-SEC16B SLCO1B3-SLCO1B7

Score below 0.1, mostly text-mined (76):
ESR1, SMS, RSS, MATN1, FBN1, MTNR1B, CALM1, IGF1, MMP3, PALM2AKAP2, ESR2, FBN2, GHR, IL6, LEP, PAX1, MAPK7, TGFB1, EOS, SOCS3, SLC39A8, PLF, AANAT, ACTN3, AR,
ARSF, BGLAP, BMP4, CALM2, CALM3, RUNX2, COL1A2, COMP, CTNNB1, ACE, DMD, GC, GH1, HGF, HSPG2, IGFBP7, ILF3, LEPR, LOX, MTNR1A, NTF3, TNFRSF11B, PITX1, PSMD4, RORA,
SFPQ, SRSF1, STAT3, THRSP, TIMP2, TPH1, BEST1, TP63, MSC, GPR50, ADIPOQ, SOSTDC1, APH1A, PCDH10, MID1IP1, NUCKS1, SPRY4, LOXL4, LOXL3, IL17RC, ADGRG7, DPP9, POC5, IS1, MIR145,
MIR4300

Disease: Adolescent idiopathic scoliosis
UMLS: C0410702
